condensed chromosome, centromeric region
Homo sapiens, Harmonizome dataset COMPARTMENTS Text-mining Protein Localization Evidence Scores

The region of a condensed chromosome that includes the centromere and associated proteins, including the kinetochore. In monocentric chromosomes, this region corresponds to a single area of the chromosome, whereas in holocentric chromosomes, it is evenly distributed along the chromosome. (Gene Ontology, GO_0000779)

Set type: cellular component
Association: protein-cellular component associations from automated text-mining of biomedical literature
Measurement: association by text-mining

Genes (52):
KNL1, CENPC, CENPH, MIS12, SPC24, SPC25, CENPF, CENPT, AURKB, NDC80, BCAS2, SKA3, DSN1, CENPS, SKA1, CENPE, BUB1B, NUFIP1, NUF2, SKA2, CENPL, CENPQ, CENPA, CENPN, NSL1,
CENPW, CENPU, STRA13, CSNK1D, CKAP5, HIPK3, APTX, PPP1R7, MAML1, H3-5, CENPB, LARGE1, BUB1, KIF2C, DBF4, H3-7, H3-3A, H3-3B, BUB3, PLK1, CDC7, DCTN1, LRPAP1, PLK4, INCENP,
ESPL1, HSP90AA1
